DisGeNET Gene-Disease Associations
Organism: Homo sapiens
Source: Harmonizome
Gene-disease associations sourced from curated repositories, GWAS catalogues, animal models and the scientific literature

Chronic Pneumonia: TLR4
Broad Middle Phalanx Of Finger: COL10A1
  Increased width of the middle phalanx of finger. (Human Phenotype Ontology, HP_0009844)
Chronic Progressive Chorea: CACNA2D2, NKX2-1
Secretory Component Deficiency: SON
Shwartzman Phenomenon: TNF
Intimal Fibrosis: EIF2AK4
Euthyroid Multinodular Goiter: DICER1, PLCB1, PROK1, PROK2
Demyelination Of Spinal Cord: IFNB1
Congenital Isolated Thyroid Stimulating Hormone Deficiency: PRL, TRH
Perilobar Nephroblastomatosis: CTNNB1, IGF2, SIX1
Basal Encephalocele: ALX3, GH1
Serous Endometrial Intraepithelial Carcinoma: CCNE1, CDKN2A, ESR1, PGR, TP53
Bulbous Tips Of Toes: FLNA, SYNGAP1
  An abnormality of the morphology of the toes, such that the tips of the toes are prominent and bulbous. (Human Phenotype Ontology, HP_0001782)
Glossitis: LMBRD1, PTPN22, SLC39A4, SLC46A1, SLC6A19
Complete Heart Block With Broad Qrs Complexes: SCN5A
Chronic Mesangial Proliferative Glomerulonephritis: CX3CL1, CX3CR1
Relative Erythrocytosis: CD177, IL6, VHL
Psychoses, Alcoholic: NCOA6
Fibrosarcoma Metastatic: PCLAF
Takenouchi-Kosaki Syndrome: CDC42
Central Blindness: AMD1, CHM, IL18, VEGFA
Concentric Hypertrophic Cardiomyopathy: CLN3, DES, TSFM
  Hypertrophic cardiomyopathy with an symmetrical and concentric pattern of hypertrophy. (Human Phenotype Ontology, HP_0005157)
Congenital Absence Of Breast With Absent Nipple: PTPRF
Free Sialic Acid Storage Disease: SLC17A5
Occult Macular Dystrophy: ERG, PLXNA2, RP1L1
  A macular degeneration that is characterized by a central cone dysfunction leading to a loss of vision with a normal fundus and normal fluorescein angiography findings. (Human Disease Ontology, DOID_0050578)
Abnormal Enchondral Ossification: COL2A1, SLC26A2, TRIP11, TRPV4
  An abnormality of the process of endochondral ossification, which is a type of replacement ossification in which bone tissue replaces cartilage. (Human Phenotype Ontology, HP_0003336)
Basilar Artery Stenosis: CHM, FLVCR1
Short Digit: GDF5, HNRNPR, TBX5
  One or more digit that appears disproportionately short compared to the hand/foot, whereby either the entire digit or a specific phalanx is shortened. (Human Phenotype Ontology, HP_0011927)
Cerebellar Cortical Dysplasia: CBLN1, ZNF423
Dysphagia, Progressive: PABPN1
